Organism: Rattus norvegicus
Source: Rat Genome Database disease ontology annotations
Evidence codes: ISO sequence orthology

Genes annotated directly (1):
- Flna (filamin A): ISO from CTD; ISO from OMIM; ISO from ClinVar PMID:10982489

Disease: X-linked chronic idiopathic intestinal pseudo-obstruction
An intestinal pseudo-obstruction that has material basis in mutations in the FLNA gene on chromosome Xq28.
Identifier: DOID:0080681
Synonyms: CIIP; CIIPX; CIIP, X-LINKED; Congenital Idiopathic Intestinal Pseudoobstruction; Intestinal pseudoobstruction chronic idiopathic; Intestinal Pseudoobstruction, Neuronal, Chronic Idiopathic, with Central Nervous System Involvement
Parent terms: is a X-linked recessive disease; is a intestinal pseudo-obstruction
